# PMC6900182-PATH-247-357-s016.xlsx-Top 10 Pathways AS1 knock-down-Table S7 PAXIP1-AS1 Knockdown List Of Genes From The Top Regulated Pathways

Organism: Homo sapiens
Source: Enrichr library Rummagene signatures
Set type: gene sets mined from supplementary tables of open-access papers
Resource: https://rummagene.com/

Labelled down (89):
- CDC5L (cell division cycle 5 like)
- AMY1C (amylase alpha 1C)
- AMY2A (amylase alpha 2A)
- CTNNBL1 (catenin beta like 1)
- GBA1 (glucosylceramidase beta 1)
- PRPF40A (pre-mRNA processing factor 40A)
- GYS1 (glycogen synthase 1)
- PSMD14 (proteasome 26S subunit, non-ATPase 14)
- ITGA6 (integrin subunit alpha 6)
- ANK1 (ankyrin 1)
- PRPF6 (pre-mRNA processing factor 6)
- ARHGAP35 (Rho GTPase activating protein 35)
- SLU7 (spliceosome associated SLU7)
- ARSA (arylsulfatase A)
- AMY2B (amylase alpha 2B)
- FGFR1 (fibroblast growth factor receptor 1)
- PSMB7 (proteasome 20S subunit beta 7)
- PSMC6 (proteasome 26S subunit, ATPase 6)
- HSPA1A (heat shock protein family A (Hsp70) member 1A)
- ATP6V0B (ATPase H+ transporting V0 subunit b)
- SHC4 (SHC adaptor protein 4)
- ITGB1 (integrin subunit beta 1)
- POMP (proteasome maturation protein)
- GNAI3 (G protein subunit alpha i3)
- TIAM1 (TIAM Rac1 associated GEF 1)
- PIK3R2 (phosphoinositide-3-kinase regulatory subunit 2)
- H2BC13 (H2B clustered histone 13)
- COL4A2 (collagen type IV alpha 2 chain)
- SF3B1 (splicing factor 3b subunit 1)
- CTSO (cathepsin O)
- FRS2 (fibroblast growth factor receptor substrate 2)
- SEMA5A (semaphorin 5A)
- PAK1 (p21 (RAC1) activated kinase 1)
- AMY1B (amylase alpha 1B)
- PSMD12 (proteasome 26S subunit, non-ATPase 12)
- ITGA3 (integrin subunit alpha 3)
- HSPG2 (heparan sulfate proteoglycan 2)
- CUL1 (cullin 1)
- GAA (alpha glucosidase)
- SEMA3D (semaphorin 3D)
- PELO (pelota mRNA surveillance and ribosome rescue factor)
- C5 (complement C5)
- RPS6KB1 (ribosomal protein S6 kinase B1)
- UGP2 (UDP-glucose pyrophosphorylase 2)
- AP3B1 (adaptor related protein complex 3 subunit beta 1)
- GLA (galactosidase alpha)
- SNRPA1 (small nuclear ribonucleoprotein polypeptide A')
- AP1S2 (adaptor related protein complex 1 subunit sigma 2)
- PSMA3 (proteasome 20S subunit alpha 3)
- H2BC11 (H2B clustered histone 11)
- ABLIM3 (actin binding LIM protein family member 3)
- ITPR3 (inositol 1,4,5-trisphosphate receptor type 3)
- H2AC4 (H2A clustered histone 4)
- EIF2AK3 (eukaryotic translation initiation factor 2 alpha kinase 3)
- PSMD3 (proteasome 26S subunit, non-ATPase 3)
- H2AC8 (H2A clustered histone 8)
- MAP3K5 (mitogen-activated protein kinase kinase kinase 5)
- PSMD11 (proteasome 26S subunit, non-ATPase 11)
- EDEM1 (ER degradation enhancing alpha-mannosidase like protein 1)
- PAK2 (p21 (RAC1) activated kinase 2)
- AMY1A (amylase alpha 1A)
- FZD4 (frizzled class receptor 4)
- AGRN (agrin)
- SAR1A (secretion associated Ras related GTPase 1A)
- PGM2L1 (phosphoglucomutase 2 like 1)
- BUD31 (BUD31 spliceosome associated protein)
- LAMA1 (laminin subunit alpha 1)
- DNAJB12 (DnaJ heat shock protein family (Hsp40) member B12)
- PXN (paxillin)
- PGM1 (phosphoglucomutase 1)
- UBE4B (ubiquitination factor E4B)
- LAMA3 (laminin subunit alpha 3)
- AP1G2 (adaptor related protein complex 1 subunit gamma 2)
- H2BC5 (H2B clustered histone 5)
- GPI (glucose-6-phosphate isomerase)
- SGSH (N-sulfoglucosamine sulfohydrolase)
- PSMD13 (proteasome 26S subunit, non-ATPase 13)
- RAC2 (Rac family small GTPase 2)
- UFD1 (ubiquitin recognition factor in ER associated degradation 1)
- SEMA3B (semaphorin 3B)
- PLCG1 (phospholipase C gamma 1)
- NTNG2 (netrin G2)
- PSMB2 (proteasome 20S subunit beta 2)
- RRAS (RAS related)
- PYGL (glycogen phosphorylase L)
- HSPA1B (heat shock protein family A (Hsp70) member 1B)
- ITGB7 (integrin subunit beta 7)
- AGL (amylo-alpha-1,6-glucosidase and 4-alpha-glucanotransferase)
- G6PC3 (glucose-6-phosphatase catalytic subunit 3)

Study: PMC6900182
